# KMS12BM_HAEMATOPOIETIC_AND_LYMPHOID_TISSUE

Organism: Homo sapiens
Source: Harmonizome dataset CCLE Cell Line Proteomics
Set type: cell line
Association: gene-cell line associations by differential expression of genes across cell lines
Measurement: protein expression by mass spectrometry

Plasma Cell Myeloma cell line (Cancer Cell Line Encyclopedia)

Genes (330):
CDC42EP4, TPCN1, CLN3, MPV17L2, CCDC9B, PCGF1, SHANK2, OTX1, SHPK, TMEM165, KRT6A, PRKCG, SLC61A1, SMPD4, RPL15, ANTKMT, PPP1R3D, CNRIP1, FBXO11, PDSS1, UBE3C, GSTT2, PHF14, MATR3, SNX7,
KRT35, POLR1D, SPOCK1, SLC9D1, NOP53, REEP5, MAST2, HSPA6, CLPTM1, CACNA2D1, FAT4, MTERF1, PNPT1, ZNF407, EVI5L, QSOX1, ANKLE2, CTDSP1, TTC3, CDK3, MACROH2A2, VPS37B, TMX2, METTL2B, MAP2,
MAGI3, PEX6, MPC2, MX2, MERTK, MAGI1, TRAPPC2, TLCD4, SFXN3, SDHC, ROMO1, ATP1A3, CSN2, KIAA1671, CDC45, ANKHD1, BTF3, PALM2AKAP2, PPDPF, PGD, ANKRD52, TCEAL4, SLC39A6, TLCD3A, MISP,
ADAT3, SLC30A1, CBFA2T3, TMF1, SLC27A4, SMAD9, PDP1, FKBP3, PGAM1, TMEM45B, SEPTIN9, SOX9, RIN3, CRYZ, TRIM29, NSA2, SHCBP1, TYK2, CRIM1, LZTS2, PRAG1, HACL1, TIMCC, MYADM, STEAP2,
CD276, SNTB1, ATP2B4, IFRD1, ZNF146, SPPL2A, EFNB1, TGFB1, STK32C, THAP4, TMED9, VGF, SH2B1, CTDSPL, NAALADL2, RNF166, MAPK12, NAA40, ZBTB9, NME6, WEE1, KLF5, PHB2, REEP4, ADAM9,
STX16, CYB5R3, CELF2, TM9SF1, SMPDL3A, CCN3, ABHD13, CBX8, ERGIC3, CHCHD6, MYL9, RB1CC1, STX12, TANGO6, PIN1, PLEKHA1, SLC7A1, SRFBP1, CDC50A, RANBP17, RAB11A, ANXA2, TRIM23, WLS, SRCAP,
NDUFB5, LZIC, TUBB2A, HDGFL3, PCDHGB2, P3H4, PPFIBP1, JMJD1C, SORL1, CCDC50, MSRB2, CTNNB1, PTS, TNPO1, EXT1, BAZ1B, EPN2, EIF2AK2, NCS1, FDPS, LIMA1, NUDT9, PRPF4, NFYC, ESCO1,
NOP10, ERH, SERPINA1, CMTR2, COA4, OVCA2, JUP, FAM114A1, RTRAF, DAG1, DMAC2, MTSS2, CCS, NAGA, ZBED3, AP3S1, KIF7, PIK3C3, CSNK2B, TMX1, MRPL58, PUF60, ARPIN, IL1RAP, PLEK2,
SGF29, WDR41, LAMB3, MBD1, TMUB2, PRKCI, PREPL, EIF4G1, CNGB1, NAP1L4, CHTOP, GTPBP8, NXN, SDCBP, SMARCA5, SAMD4A, ZNF598, CORO1C, CAV1, RPS8, TMEM59, DHX34, RBMS2, SRGAP3, MYH7B,
ERRFI1, COL8A1, RBMXL3, BCLAF1, CD274, DLG1, PRIM2, MTCO2P12, SNX18, GRAMD1A, PLXNB3, DYNLL1, LSM4, HNMT, AGPAT1, MAPK1, HNRNPLL, LACTB2, CA9, RHOA, BROX, FCHO2, GFER, RRAS2, PTPRK,
MID1, RALGAPA1, MXRA7, CCDC92, TRAPPC6A, NUDT12, PABPN1, YIF1B, RBMS3, SYVN1, ATL2, DIPK2A, NEDD4L, CRYBG3, EXOSC9, MAK16, UHRF1, AFG2A, MICALL2, HIBADH, ATG4B, RANBP3, BSDC1, PABPC4, SLC3A2,
RARS1, MAP7D1, LIMCH1, TRUB2, CLIC5, ATF6B, IGF2BP1, COMMD5, HLA-B, MRPS21, TRIM32, ATP1A4, CISD2, NAPG, TM9SF3, TSPAN8, RAB3B, STAU2, PPP1CB, MICOS13, SEC11A, SLC44A2, GOLGA1, MKRN2, MLYCD,
ZER1, CYB5A, CHST12, PURA, SPTLC1, TAFAZZIN, FOXA1, SCHIP1, SBF1, ARID1B, LPCAT3, MFSD11, LAMC1, ORMDL2, SLC38A10, PPRC1, TMEM186, SPRED2, MTDH, PBX2P1, SIDT2, NHSL1, DTX3L, SF3B3, CXADR,
UQCRFS1, XYLT2, AXIN1, MRPL1, GEN1

Link: https://depmap.org/portal/cell_line/KMS12BM_HAEMATOPOIETIC_AND_LYMPHOID_TISSUE
